cellular response to interleukin-7
Sus scrofa, Gene Ontology annotations

Any process that results in a change in state or activity of a cell (in terms of movement, secretion, enzyme production, gene expression, etc.) as a result of an interleukin-7 stimulus.

Identifier: GO:0098761
Synonyms: cellular response to IL-7
Parent terms: is a cellular response to cytokine stimulus; is a response to interleukin-7
Child terms with annotated genes: interleukin-7-mediated signaling pathway (5)
Aspect: biological process
Evidence codes: IEA electronic annotation

Genes annotated directly (1):
- JAK1 (Janus kinase 1): involved in, IEA

Further genes annotated to more specific terms (5):
- IL2RG (interleukin 2 receptor subunit gamma)
- IL7 (interleukin 7)
- IL7R (interleukin 7 receptor)
- JAK3 (Janus kinase 3)
- STAT5A (signal transducer and activator of transcription 5A)
